# IRX4 (iroquois homeobox 4)

Organism: Homo sapiens
Source: ChEA3, ARCHS4 co-expression library
Content: the 300 genes whose expression follows the factor's most closely across public RNA-seq samples

Co-expressed genes (300):
HAUS6P1, GJB3, COL17A1, ITGB4, MRPL35P1, NKX2-5, KRT17, TRIM29, OR8B7P, TNS4, SERPINB5, CDH3, KRT14, GJB5, PKP3, KRT5, LAMA3, SACK1H, ELFN1, PNLIPRP3, CLCA2, LAMB3, SFN, KRT6B, BNC1,
JUP, IRF6, DSG3, JAG2, PERP, ITGA6, NECTIN1, IL20RB, PKP1, LAMC2, RHOD, ANXA8, GJA3, SEMA3F, HR, CNOT12, SERINC2, NKX2-6, PGM5P2, FAT2, GPR87, KRT6A, FGFBP1, DSP, MICALL1,
ANXA8L1, TFAP2B, SYT8, CRAMP1, PPP1R13L, PIK3R2, TP63, LYPD3, DSC3, CEP170B, CLTB, ARHGEF34P, ADAM15, KLK5, MYH6, CDC42BPG, PPFIA3, ELMO3, IGSF3, ESRP2, IFFO2, CALML3, ARTN, EPN3, DSC2,
HAS3, CELSR1, KRT75, AHNAK2, ITGA3, CPA4, GJB2, ABCA12, NHSL3, LAMA5, ARHGEF4, MYL7, ALS2CL, MMP15, GIPC1, EPS8L2, TBX20, SLC7A5, LSR, EVPL, HCN4, PKP2, SOX15, CAMSAP3, IRX3,
S100A2, TMEM185A, PLCH2, SCRIB, KRT16P6, HSPB1, PLEC, FEZ2, ITPR3, PTPRF, SDC1, AP1S1, MYL4, CAPN1, SREBF1, KRT16, ADAMTS13, HACD2, CWH43, PANX3, TENM2, UCHL1, ITGB6, TINAGL1, AREG,
MYBPC3, CDC42BPB, DOK4, TSHZ2, BCAM, ASIC4, SMARCC2, TMEM63B, TLX3, GRHL2, RARG, ADGRF4, GPC1, CLUH, LGALS7, EFNB1, CERS3, TNNT2, DNAJC5, DUSP7, TENT5B, PTHLH, S100A16, CDH1, ESRP1,
DMKN, NFE2L1, DLG5, COL7A1, PTGFRN, S100A14, EPPK1, PINX1, PROM2, MDFI, EPHB4, DVL1, EPHB3, FZD6, NACC1, SSH3, BCL9L, LGALS7B, VAV2, PTPRU, SHC1, ZNF598, DAB2IP, KRT7, TGM1,
CASZ1, SACK1G, ANP32D, PPL, CBLC, FHOD3, TMEM79, GRHL3, DSG2, ARHGEF5, FLNB, TTLL12, TRAF7, PTGES, FERMT1, PLCB3, KIAA1671, FXYD3, ERF, AJUBA, SACK1B, SREBF2, EIF4G1, KRT81, PHLDA3,
GNG3, KCTD11, CSNK1E, DDR1, FSCN1, PLXNA1, SPINT1, PLXNB2, PYGB, OBSL1, SEMA3C, RAB25, MFN2, AKT1, TRIM28, SLC7A1, CTTNBP2, IVL, WIZ, ACACA, PLXNB1, ENTPD2, BMP1, SCNN1A, IRX5,
ALDH3B2, BAIAP2, SLC27A4, KLK8, CCDC85C, HSPB7, TMEM129, DAG1, PIEZO1, MYL3, CRYBG2, TELO2, MINK1, TEAD3, HOXC13, SH3RF2, CELSR2, KRT6C, SMTN, LAD1, KLK7, IRS1, LARGE2, SLC9A1, KLF5,
PTPRK, FKBP4, RIPK4, FASN, SP6, PPP1R14B, PCGF2, RAD23B, SPRR1B, GPR153, ZNF750, CKMT1A, SMARCD2, NIBAN2, TFCP2L1, PMEPA1, SBK1, PRKCI, LRRC8A, BOP1, MMP10, B4GALNT3, ST14, FAM89B, MROH6,
MAP3K6, POPDC2, MYO1B, ESRRA, MMP28, GOLGA2P7, KIF1C, ZC3H13, NEBL, SEC16A, APP, RPS6KA4, PPP1R26, MYT1, SBSN, NOTCH3, KRTDAP, MYO1C, MTCL2, IGFL1, RTKN, SLC2A4RG, TMEM132A, TBC1D9B, ITPKC
